Set: PMC2887830__F2
Species: Homo sapiens
Database: Harmonizome dataset PFOCR Pathway Figure Associations 2023
Description: Regulation of intracellular Stat3 signalling (Pathway Figure Optical Character Recognition, )
Study: PMC2887830
Link: https://pfocr.wikipathways.org/figures/PMC2887830__F2.html
Set type: pathway

Genes (12):
- CXCL12 (C-X-C motif chemokine ligand 12)
- FGF2 (fibroblast growth factor 2)
- HIF1A (hypoxia inducible factor 1 subunit alpha)
- ICAM1 (intercellular adhesion molecule 1)
- IL10 (interleukin 10)
- IL11 (interleukin 11)
- IL6 (interleukin 6)
- MMP2 (matrix metallopeptidase 2)
- MMP9 (matrix metallopeptidase 9)
- SOCS3 (suppressor of cytokine signaling 3)
- STAT3 (signal transducer and activator of transcription 3)
- TWIST1 (twist family bHLH transcription factor 1)
